Organism: Mus musculus
Source: Gene Ontology annotations
Aspect: cellular component
Evidence codes: IBA biological aspect of ancestor; IDA direct assay; IEA electronic annotation; IMP mutant phenotype; IPI physical interaction; ISO sequence orthology; ISS sequence or structural similarity

Genes annotated directly (17):
- Rpgrip1l (Rpgrip1-like): located in, ISO
- Klc3 (kinesin light chain 3): located in, IDA PMID:16018997; IPI with Crocc PMID:16018997; IEA
- Odad3 (outer dynein arm docking complex subunit 3): is active in, IBA
- Klc1 (kinesin light chain 1): located in, IDA PMID:16018997; IPI with Crocc PMID:16018997; IEA
- Kif5a (kinesin family member 5A): located in, IDA PMID:16018997
- Pjvk (pejvakin): located in, IDA (part of cochlear outer hair cell; part of cochlea) PMID:28209736
- Rab28 (RAB28, member RAS oncogene family): located in, ISS; ISO
- App (amyloid beta precursor protein): located in, IDA PMID:16018997
- Nek4 (NIMA (never in mitosis gene a)-related expressed kinase 4): located in, ISO
- Spag5 (sperm associated antigen 5): located in, IDA (part of retinal rod cell) PMID:23351521
- Crocc: located in, IMP (part of tracheal epithelial cell; part of trachea) PMID:15870283; IMP (part of camera-type eye photoreceptor cell; part of retina) PMID:15870283; IDA PMID:16018997; IDA PMID:21212183; 3 more
- Kif5b (kinesin family member 5B): located in, IDA PMID:16018997
- Psen1 (presenilin 1): located in, IDA PMID:16018997
- Klc4 (kinesin light chain 4): located in, IEA
- Kif5c (kinesin family member 5C): located in, IDA PMID:16018997
- Klc2 (kinesin light chain 2): located in, IDA PMID:16018997; IPI with Crocc PMID:16018997; IEA
- Rpgrip1 (retinitis pigmentosa GTPase regulator interacting protein 1): located in, ISO

GO term: ciliary rootlet
A cytoskeleton-like structure, originating from the basal body at the proximal end of a cilium, and extending proximally toward the cell nucleus. Rootlets are typically 80-100 nm in diameter and contain cross striae distributed at regular intervals of approximately 55-70 nm.
Identifier: GO:0035253
Synonyms: cilial rootlet; cilium rootlet
Parent terms: is a cellular anatomical structure; part of cytoskeleton; part of cilium
